Organism: Pristionchus pacificus
Source: WormBase development annotations

Genes expressed at this stage (1):
- Ppa-hsd-2: WBPaper00061385

Further genes annotated to more specific terms (2):
Ppa-obi-1, Ppa-sul-2

Life stage: Nematode life stage
Any developmental stage in a nematode, including embryo, larva and adult stage.
Identifier: WBls:0000101
Synonyms: all stages nematode; nematode developmental stage
Parent terms: is a worm life stage
Child terms with annotated genes: nematode embryo (1); nematode adult (1); nematode larval stage (2)
